RHABDOMYOSARCOMA CELL
Homo sapiens, Enrichr library TISSUES Curated 2025

Set type: genes or proteins expressed in a tissue or cell type
Resource: https://tissues.jensenlab.org/Search

Genes (27):
- BCL2L2 (BCL2 like 2)
- BCL2L2-PABPN1 (BCL2L2-PABPN1 readthrough)
- BORA (BORA aurora kinase A activator)
- COL19A1 (collagen type XIX alpha 1 chain)
- CYB5D2 (cytochrome b5 domain containing 2)
- DEPDC1 (DEP domain containing 1)
- FOXO1 (forkhead box O1)
- FOXO3 (forkhead box O3)
- GPSM1 (G protein signaling modulator 1)
- HAUS3 (HAUS augmin like complex subunit 3)
- KTN1 (kinectin 1)
- LARP6 (La ribonucleoprotein 6, translational regulator)
- LIN9 (lin-9 DREAM MuvB core complex component)
- MDM2 (MDM2 proto-oncogene)
- NEUROD1 (neuronal differentiation 1)
- NFATC4 (nuclear factor of activated T cells 4)
- PISD (phosphatidylserine decarboxylase)
- PKM (pyruvate kinase M1/2)
- PPP2R3C (protein phosphatase 2 regulatory subunit B''gamma)
- SCARB1 (scavenger receptor class B member 1)
- SPDL1 (spindle apparatus coiled-coil protein 1)
- TCEA3 (transcription elongation factor A3)
- TGIF1 (TGFB induced factor homeobox 1)
- TRIM5 (tripartite motif containing 5)
- TTR (transthyretin)
- XPO5 (exportin 5)
- YIPF2 (Yip1 domain family member 2)
